# alpha-catenin binding

Organism: Gallus gallus
Source: Gene Ontology annotations
Aspect: molecular function
Evidence codes: IBA biological aspect of ancestor; IDA direct assay; IEA electronic annotation

Binding to catenin complex alpha subunit.

Genes annotated directly (3):
- VCL (vinculin): enables, IDA PMID:20086044; IBA; IEA
- CTNNB1 (catenin beta 1): enables, IBA; IEA
- JUP (junction plakoglobin): enables, IBA; IEA

Genes annotated directly: enables, IEA (4):
PKP3, PTPRT, PKP2, CDH2

Identifier: GO:0045294
Parent terms: is a protein binding
